GO term: regulation of taurine biosynthetic process
Species: Rattus norvegicus
Database: Gene Ontology annotations
Description: Any process that modulates the rate, frequency or extent of taurine biosynthesis.
Identifier: GO:0062089
Parent terms: is a regulation of biosynthetic process; is a regulation of sulfur metabolic process
Regulates: regulates taurine biosynthetic process
Aspect: biological process
Evidence codes: ISO sequence orthology

Genes annotated directly (1):
- Lrrc58 (leucine rich repeat containing 58): involved in, ISO
